Organism: Homo sapiens
Source: GeneSigDB
Tissue: Liver
Study organism: Human
Platform: affy_U133A_2
Source paper: PMID 19861515, SuppTable21

Genes (14):
HAPLN1, ACSL6, VAMP2, RBPMS, CENPN, ALDH3A2, RNF115, PLEKHM2, DPP4, CCL3L1, ITPR2, MAN2B1, CIC, CALR

Signature: Liver_Archer09_14genes
Supplementary Table 2. Probe sets with their associated gene symbol and p-values for the 14 probe sets included in the best fitting LASSO model.
